Transcription factor: ZNF501 (zinc finger protein 501)
Species: Homo sapiens
Database: ChEA3 tissue library, colon
Content: genes co-expressed with the factor in samples of this tissue

Co-expressed genes (300):
ZNF878, FBXO33, RP11-1035H13.3, RPSAP61, RP11-728K20.1, IFNWP2, ZNF92, LIN54, HSP90AA6P, CFAP161, RP11-342M1.6, IFITM10, SPATA31H1, ULBP3, CDKL4, PALS2, MICU1, ATP6V1E1P1, ATP6V1A, RP11-355O1.7, PCDHA8, DBR1, NUTM2F, KATNA1, PRX,
EEF1A1P4, KCNB2, EIF4BP7, RP11-174O3.1, GUCY2D, TIGD3, GPER1, DPY19L1P2, PRKCI, ZNF184, NLRP9, TWF1P1, RPL17P22, KRTDAP, SIRT1, WDR47, ZNF124, NUTM2E, RPS17P5, RANBP6, SAMD8, RAET1L, DIPK2A, GTF2B, UXS1,
RHOT1P3, CD55, CCDC126, PLLP, ZBTB11, KLHL15, EEF1A1P9, ID2, ZNF491, GPR88, SLC6A3, HSF2, TXNL4B, FNIP1, IFNA12P, AC107982.4, IRX2, ATP5F1EP2, TUBB2BP1, EEF1A1P1, TYW1B, SPATA22, ZNF799, YWHAQP7, TNFRSF10D,
PSD2, RP11-849F2.7, GTF2H1, RPS27P29, RIMBP3C, CTD-2319I12.10, HSPA4, FNDC7, ASB10, ARL13B, ALLC, MSH4, EEF1GP1, FAM53A, C2orf69, PCDHAC1, RNF148, WDR45BP1, UBE2SP2, TGIF2-RAB5IF, ANKRD31, CFAP45, RP11-959F10.6, RPSAP53, HIPK4,
RP11-496I2.5, MINDY2, RPL36AP15, SLC25A20P1, CITED1, GPR156, ZSCAN21, FDX1P1, DLX2, RP11-863K10.4, H3C6, DCDC2B, CTB-164L20.1, PITHD1, NUP54, KDSR, MEX3C, RP11-667F9.1, CCNB1IP1P1, RP11-125O5.2, IFNA2, RP11-849F2.10, CCDC62, GARIN5B, DCT,
IL31, CATSPERD, SLC7A5P1, C20orf173, SREK1IP1, ZBTB46, HOMER1, RLF, RFPL3S, CYP2U1, MAN1A2, TTC41P, KRT18P17, SPINK8, SNX16, USP38, KCNJ4, ANKRD26P1, PCDHA1, PPIAP9, HSP90AB2P, SPMAP1, RP11-29H23.5, HNRNPCP1, ZNF204P,
ZNF77, LA16C-60G3.6, ADAM5, IQCJ-SCHIP1, DCDC2C, ZSCAN12P1, S100A5, EVPLL, RP11-2C24.5, RP11-514P8.7, FUT5, CGRRF1, LATS2, IL17F, AL590763.5, TMEM81, ZNF34, AMD1, RP1-130H16.18, RP11-102M11.1, ATG16L1, OR2C1, CFAP53, GTF2IP5, FAM47B,
TEKT3, TMEM117, GAGE10, SLC22A10, RP11-113K21.3, TTC32, RP11-439L8.2, DNAI2, RPL32P29, PCYOX1, ZNF485, AC024937.2, GARIN1A, TMEM38A, RP3-477O4.5, CTD-3105H18.4, HNRNPCL1, RP11-342M1.7, RP11-723O4.6, RPSAP47, CTSLP1, MATCAP2, UBTFL6, RP11-651P23.4, SLC39A9,
RPL26, TBC1D15, RHEBL1, TENT4B, RTN4R, BAZ1A, RABGEF1, VHLL, WDR49, DENR, AD000091.3, PRPS2, GHC-602D8.2, CTRB2, MOAP1, TNXA, PMS2, LCA5, MED6, RP11-256K7.1, PMS2P6, SLC6A13, AP000438.4, ATP6V1C1, MEIOB,
FABP12, GOLGA6A, AC090286.2, DNA2, CCDC121, CTB-60E11.11, THAP1, RPS7P4, HRNR, EEF1DP8, PCMT1, MIMS1, RP11-644F5.15, ATF4P4, SLC25A52, IFNA1, RPS4XP22, LDHAP7, HSPD1P10, PPP4R2, VN1R82P, SPACDR, SPAG6, HSPA8P8, NKX2-5,
KLHL24, PCDHA13, EAF1, CTD-3138B18.4, SPTY2D1, RPL7P11, SKP1P1, KLK7, ALKBH1, SAMTOR, DNAJA1, VN1R11P, SAR1A, OR4D2, SLCO1B7, ZNF597, RPL23AP7, CCSAP, TXNDC16, CRCP, GNAT1, TFAMP1, CTNNA1P1, TRAPPC8, PDK3,
POLH, AC093616.4, SUPV3L1, NR1D2, RBBP5, MFAP3L, SGPP1, TAS1R1, AMFR, RP11-665C16.9, TAF13, RP11-1E1.2, CCNT1, AC091654.7, ZFP1, CTD-2184D3.1, KLHL28, DRC11L, RPL4P6, AC109829.1, RPS18, HEXB, MAP1LC3B2, ZFR2, POTEF
